Set: HP_DEVIATION_OF_THE_2ND_TOE
Species: Homo sapiens
Database: MSigDB 2026.2.Hs, Human Phenotype Ontology
Description: Deviation of the 2nd toe
Exact source: HP:0010326

Members (6):
BMPR1B BMP2 HNRNPR CHSY1 ZRSR2 GDF5
